microRNA set: Cysteine and methionine metabolism
Species: Mus musculus
Database: miEAA, KEGG mature

microRNAs (50):
- mmu-miR-344g-5p
- mmu-miR-511-5p
- mmu-miR-484
- mmu-miR-126a-3p
- mmu-miR-19b-3p
- mmu-miR-335-3p
- mmu-miR-361-5p
- mmu-miR-128-3p
- mmu-miR-148b-3p
- mmu-miR-26a-5p
- mmu-miR-29b-3p
- mmu-miR-125a-3p
- mmu-miR-450b-3p
- mmu-miR-301b-3p
- mmu-miR-362-5p
- mmu-miR-34b-5p
- mmu-miR-143-3p
- mmu-miR-344f-3p
- mmu-miR-152-3p
- mmu-miR-3074-1-3p
- mmu-miR-1936
- mmu-miR-370-3p
- mmu-miR-712-5p
- mmu-miR-24-3p
- mmu-miR-17-5p
- mmu-miR-449a-3p
- mmu-miR-709
- mmu-miR-409-3p
- mmu-miR-743a-3p
- mmu-miR-7b-5p
- mmu-miR-143-5p
- mmu-miR-34b-3p
- mmu-miR-29a-3p
- mmu-miR-27a-3p
- mmu-miR-1953
- mmu-miR-15a-5p
- mmu-miR-148a-3p
- mmu-miR-3100-5p
- mmu-miR-149-5p
- mmu-miR-541-5p
- mmu-miR-759
- mmu-miR-590-3p
- mmu-miR-425-5p
- mmu-miR-340-5p
- mmu-miR-124-3p
- mmu-miR-1192
- mmu-miR-495-3p
- mmu-miR-871-5p
- mmu-miR-532-5p
- mmu-miR-1955-3p
